Relations of Saccharomyces cerevisiae MRI1 in curated interaction databases, through Pathway Commons

MRI1 interacts with RPN1 (BioGRID) [PMID 18757749].